Organism: Mus musculus
Source: Rat Genome Database disease ontology annotations
Evidence codes: IAGP association of genotype and phenotype; ISO sequence orthology

Genes annotated directly (1):
- Acta1 (actin alpha 1, skeletal muscle): IAGP from MouseDO; ISO from OMIM; ISO from ClinVar PMID:10508519

Disease: nemaline myopathy 3
A nemaline myopathy that has material basis in homozygous, compound heterozygous, or heterozygous mutation in the ACTA1 gene on chromosome 1q42.
Identifier: DOID:0110927
Synonyms: autosomal dominant typical congenital myopathy 2A; congenital myopathy 2A; NEM3; NEM3 MYOPATHY, ACTIN, CONGENITAL, WITH EXCESS OF THIN MYOFILAMENTS,; nemaline myopathy 3, autosomal dominant or recessive; nemaline myopathy caused by mutation in the alpha-actin gene
Parent terms: is a autosomal recessive disease; is a nemaline myopathy
